collagen metabolic process
Sus scrofa, Gene Ontology annotations

The chemical reactions and pathways involving collagen, any of a group of fibrous proteins of very high tensile strength that form the main component of connective tissue in animals. Collagen is highly enriched in glycine (some regions are 33% glycine) and proline, occurring predominantly as 3-hydroxyproline (about 20%).

Identifier: GO:0032963
Synonyms: collagen metabolism
Parent terms: is a metabolic process
Child terms with annotated genes: collagen catabolic process (25); collagen biosynthetic process (10)
Aspect: biological process
Evidence codes: IBA biological aspect of ancestor; IEA electronic annotation

Genes annotated directly (5):
- P3H2 (prolyl 3-hydroxylase 2): involved in, IEA; IBA
- HIF1A (hypoxia inducible factor 1 subunit alpha): involved in, IEA
- TNXB (tenascin XB): involved in, IEA
- P3H1 (prolyl 3-hydroxylase 1): involved in, IEA; IBA
- P3H3 (prolyl 3-hydroxylase 3): involved in, IEA; IBA

Further genes annotated to more specific terms (34):
PLOD2 CTSK MMP2 TRAPPC8 MMP28 MMP17 RCN3 TRAM2 CTSL CTSV MRC2 MMP25 MMP3 ADAMTS3 MMP23 COL1A1 MMP1 MMP8 MMP15 MMP16 MMP19 CTSS TMEM131 MMP20 MMP24
MMP14 MMP7 COL5A1 P3H4 MMP11 MMP9 MMP27 MMP12 MMP13
